PD081275
Homo sapiens, Probes & Drugs

Targets (6):
- ALK (ALK receptor tyrosine kinase): biochemical pActivity 5.62
- PLK3 (polo like kinase 3): biochemical pActivity 6.74
- FLT3 (fms related receptor tyrosine kinase 3): biochemical pActivity 6.65
- NEK6 (NIMA related kinase 6): biochemical pActivity 6.47
- PLK2 (polo like kinase 2): biochemical pActivity 6.47
- PLK1 (polo like kinase 1): biochemical pActivity 8.61
